microRNA set: TANGO6
Species: Homo sapiens
Database: miEAA, NPInter mature

microRNAs (3):
hsa-miR-193b-3p, hsa-miR-15b-5p, hsa-miR-320b
